Organism: Homo sapiens
Source: Enrichr library ARCHS4 Kinases Coexp
Set type: genes whose expression correlates most with the named gene across public RNA-seq samples
Resource: http://amp.pharm.mssm.edu/archs4

Genes (299):
TLR2, MAP3K1, VNN3P, OSBPL8, ITM2B, IRF1, APOL6, JAML, DOCK8, LILRB3, CREB5, NCF1B, TXNIP, SLC25A37, CPPED1, APBB1IP, ZDHHC18, AP5B1, MCL1, PECAM1, IL1R2, MARCHF8, EPB41, HCG27, FLI1,
CR1, IPMK, GPCPD1, NADK, CDC42SE1, AC096921.2, CD300LB, NAMPT, NFAM1, CCR3, CTB-133G6.1, KIAA0040, PROK2, ADAM8, SEC14L1, ABTB1, IGF2R, CSF2RB, HLA-E, FCGR1BP, ATM, LCP2, TMEM14EP, FPR1, SIRPB2,
SIGLEC9, STX11, UBR2, ARHGAP30, SNCA, FCGR3A, GBP5, BCL6, BACH1, MEFV, SLC6A6, MTND5P24, AKNA, PCNX1, FBXO7, CFLAR, GMIP, CEACAM3, DOCK5, WIPF1, MBNL1, FMNL1, TENT5C, MPEG1, NCF1,
SAMHD1, PARP8, CYBB, MARF1, NLRC4, AOAH, OR52K3P, ITGA4, CTSS, LRRC25, PIK3CD, ACAP2, CXCR2, DPYD, JAK2, RP11-814E24.3, SHOC1, EIF4E3, ARHGAP27, LCP1, TBXAS1, PLBD1, CLEC4E, FCN1, LITAF,
RP11-925D8.3, ATG16L2, CYP4F3, MX2, ARHGAP26, SMAP2, DOCK2, STEAP4, GIMAP8, CASP8, NOD2, GOLGA5P1, RIPOR2, DMXL2, DYSF, GVINP1, MARCKSL1P1, TLR6, DDX60L, GLT1D1, SAMD9, TMEM71, CARD8, HCK, XPO6,
STARD5, SP100, SIGLEC5, RASGRP4, VNN2, LIPN, PSTPIP1, TCP11L2, FFAR2, INSYN2B, PARP14, MTND5P32, PTAFR, FGL2, UTRN, GBP2, TREML4, NLRP12, TMEM154, ACSL1, TLR8, APAF1, RP1-229K20.5, AHNAK, RICTOR,
MMP25, PICALM, RP11-47G11.2, ZDHHC4P1, HSPE1P18, USP15, TREM1, RASSF5, PLCB2, CASP4, PELI1, NIBAN1, AC013264.1, FRAT1, BTN3A1, ITGAX, MCTP2, MYO1F, NAIP, RGS2, ALPK1, AGO4, KDM7A, FGD3, ATP11B,
SLC12A6, LYST, NHSL2, BOD1L1, ARHGAP25, PTPRC, MBNL3, PLXNC1, BLTP1, TRANK1, CLEC7A, MXD1, NCF1C, ARAP1, ADGRE3, FGR, IL17RA, TECPR2, GCA, OGFRL1, PTPRJ, WDFY3, C19orf38, MNDA, FPR2,
CXCR1, SAMD9L, MAP3K3, CLEC4D, STK4, ADGRE2, SPOPL, TUT7, SLC45A4, VCPIP1, CYLD, CYTIP, APOBEC3A, LYN, RASSF2, CYTH4, FCGR1A, RNF169, MAPK14, TLR1, ANKRD13A, SETX, DOCK11, CLEC12B, TAGAP,
C5AR1, AC018755.18, SIRPB1, ARHGAP9, FCGR2C, CTD-2207O23.3, RBL2, SNRK, LILRA1, ALOX5, FRAT2, CLEC12A, KY, LILRA6, ADGRE1, EVI2B, MAP3K2, RBBP8P1, AP000769.1, THEMIS2, ADGRG3, SLED1, S100A9, FBXL5, DENND3,
MKRN1, CASP1, RP11-272L13.4, FYB1, ITSN2, CENPUP2, AKAP13, SEMA4D, DCAF12, AQP9, SSH2, FCGR3B, RP4-576H24.2, RASSF3, VSIR, ERBIN, IRAK3, RNF149, NCOA4, TLR4, SORL1, GIMAP4, IGSF6, RESF1, ADIPOR1,
BTN3A3, BNIP3L, ADGRE5, IL6R, NCF2, MEGF9, PREX1, MGAM, ANKRD44, CFP, HCLS1, P2RY13, SPATA20P1, CHST15, KCNE3, ARRB2, NBEAL2, IQGAP1, HRH2, TNFRSF10C, VASP, TET2, DPEP2, SELL

Gene list: LRRK2 human kinase ARCHS4 coexpression
